GO term: dendritic spine
Species: Sus scrofa
Database: Gene Ontology annotations
Description: A small, membranous protrusion from a dendrite that forms a postsynaptic compartment, typically receiving input from a single presynapse. They function as partially isolated biochemical and an electrical compartments. Spine morphology is variable:they can be thin, stubby, mushroom, or branched, with a continuum of intermediate morphologies. They typically terminate in a bulb shape, linked to the dendritic shaft by a restriction. Spine remodeling is though to be involved in synaptic plasticity.
Identifier: GO:0043197
Synonyms: dendrite spine
Parent terms: is a neuron spine; is a postsynapse; part of dendrite
Child terms with annotated genes: dendritic spine membrane (9)
Aspect: cellular component
Evidence codes: IBA biological aspect of ancestor; IEA electronic annotation; ISS sequence or structural similarity

Genes annotated directly (5):
- DRD1 (dopamine receptor D1): located in, IEA; ISS
- GABRA1 (gamma-aminobutyric acid type A receptor subunit alpha1): is active in, IEA
- GABRB3 (gamma-aminobutyric acid type A receptor subunit beta3): is active in, IEA
- GPHN (gephyrin): is active in, IEA
- SRGAP2 (SLIT-ROBO Rho GTPase activating protein 2): is active in, IBA; IEA | located in, IEA

Genes annotated directly: located in, IEA (50):
ABHD17A, ABHD17B, ABHD17C, ABR, ADGRB1, ADORA1, APP, ARC, ARF4, BCR, CAMK2A, CD3E, CTTN, CTTNBP2, DGKI, DOCK10, DRD5, FARP1, FMR1, FXR1, GIPC1, GPM6A, GRIN2A, GRM3, HOMER1,
ITGB1, MPP2, NEURL1, NGFR, NOS1, NR1D1, NR1D2, PALM, PALMD, PDLIM4, PPFIA2, PPP3CA, PRKAR2B, PSD, PTCHD1, PTEN, PTPRO, RGS14, RPH3A, SORCS2, STRN, STX4, SYNDIG1, TENM2, ZNF804A

Genes annotated directly: is active in, IBA (16):
AKAP5 APBA1 APBA2 APBA3 GRIA1 GRIA3 GRIA4 GRID1 KCNA4 KCND1 KCNN2 LZTS1 LZTS3 NTRK2 RHOA TANC2

Genes annotated directly: is active in, IBA | located in, IEA (7):
ARHGAP44, FRMPD4, GRID2, KCND2, OPHN1, SEZ6, SHANK1

Further genes annotated to more specific terms (9):
- ATP6AP2 (ATPase H+ transporting accessory protein 2)
- CLCN2 (chloride voltage-gated channel 2)
- DAGLA (diacylglycerol lipase alpha)
- GPER1 (G protein-coupled estrogen receptor 1)
- ICAM5 (intercellular adhesion molecule 5)
- SHISA7 (shisa family member 7)
- SHISA8 (shisa family member 8)
- SHISA9 (shisa family member 9)
- TRPV1 (transient receptor potential cation channel subfamily V member 1)
